Organism: Danio rerio
Source: Gene Ontology annotations
Aspect: biological process
Evidence codes: IBA biological aspect of ancestor; IEA electronic annotation; ISS sequence or structural similarity

Genes annotated directly (1):
- miox (myo-inositol oxygenase): involved in, IEA; ISS; IBA

GO term: inositol catabolic process
The chemical reactions and pathways resulting in the breakdown of inositol, 1,2,3,4,5,6-cyclohexanehexol, a growth factor for animals and microorganisms.
Identifier: GO:0019310
Synonyms: inositol breakdown; inositol catabolism; inositol degradation; vitamin Bh catabolic process; vitamin Bh catabolism
Parent terms: is a inositol metabolic process; is a polyol catabolic process
